Organism: Homo sapiens
Source: Enrichr library lncHUB lncRNA Co-Expression
Set type: genes whose expression correlates most with the named gene across public RNA-seq samples
Resource: https://amp.pharm.mssm.edu/lnchub/

Genes (100):
OXLD1, CHCHD5, ATP5ME, MCRIP2, SURF2, ENDOG, NTHL1, NDUFB7, ZNF524, AURKAIP1, MRPL24, RPL36, CCDC51, SAC3D1, MYL5, ZNHIT2, LRCOL1, PHPT1, UQCC6, ATRIP, GFER, ETV2, FDX2, ACOT8, PGP,
XTBD1, LAMTOR2, CCDC142, MRPL55, HEXIM2, PAM16, MRPL12, AARSD1, TZMP1, MRPL23, UQCC3, NPRL2, CCDC12, LAMTOR4, NDUFS6, YBEY, C19orf73, ZNF593, BRICD5, SDHAF1, DPM3, NDUFAF8, MRPL54, LBHD1, NDUFAF3,
PEX39, ANAPC11, PTGES3L-AARSD1, REX1BD, MON1A, QTGAL, ARIH2OS, PRADC1, NDUFA13, PET100, TEX264, ELP6, SWI5, FAM174C, ANTKMT, DALRD3, FBXL15, CUTA, ATP5F1D, NME3, MRPL27, MICOS13, TSR3, HINT2, NDUFA11,
PAXX, ALKBH7, ROMO1, DNLZ, NAA38, SLC33A2, MZT2B, MBLAC1, FMC1, NSMCE1, CATSPERH, LSMEM2, UQCC5, MRPL41, RNASEH2C, UFSP1, MCAT, OVOL3, UQCR11, MRPL53, ELOB, NDUFA3, TIMM13, SCAND1, NDUFB10

Set: LINC02585
